Organism: Rattus norvegicus
Source: Gene Ontology annotations
Aspect: biological process
Evidence codes: IEA electronic annotation; ISO sequence orthology; ISS sequence or structural similarity

Genes annotated directly (2):
- Ffar2 (free fatty acid receptor 2): involved in, ISS; IEA; ISO
- Ffar3 (free fatty acid receptor 3): involved in, ISS; ISO

GO term: positive regulation of acute inflammatory response to non-antigenic stimulus
Any process that activates or increases the frequency, rate, or extent of an acute inflammatory response to a non-antigenic stimulus.
Identifier: GO:0002879
Synonyms: up regulation of acute inflammatory response to non-antigenic stimulus; up-regulation of acute inflammatory response to non-antigenic stimulus; upregulation of acute inflammatory response to non-antigenic stimulus
Parent terms: is a positive regulation of acute inflammatory response; is a regulation of acute inflammatory response to non-antigenic stimulus
Regulates: positively regulates acute inflammatory response to non-antigenic stimulus
